PMC5733868 F4
Homo sapiens, Enrichr library PFOCR Pathways 2023

Study: PMC5733868
Set type: genes read from a pathway figure of a published paper
Resource: https://pfocr.wikipathways.org/

Genes (9):
EGF, RELB, IL2, REL, RELA, LTA, NGF, IL4, CD4
